# FOXR1 (forkhead box R1)

Organism: Homo sapiens
Source: ChEA3 tissue library, lymphatic
Content: genes co-expressed with the factor in samples of this tissue

Co-expressed genes (300):
CEACAM6, CEACAM7, LYZL1, SERPINB3, CEACAM5, MUC4, LYPD2, ERBB2, AQP5, CAPN13, FTH1P5, TSPAN1, SLPI, PLEKHS1, BPIFA1, SCGB1A1, GJB3, BASP1P1, GPRC5A, GRB7, PGAP3, WFDC2, IGFL1P1, LCN2, HOXB9,
MIEN1, PI3, SERPINB4, SCEL, CIMIP1, APOL1, RAB25, SLC6A14, NUS1P2, PPP1R1B, CXCL17, S100A2, RP11-191A15.1, GCNT3, KRT4, GMNC, PDZK1IP1, TMPRSS4, CPA6, AC006262.11, AC098592.7, DNM1P34, SMIM22, HS6ST3, UPK2,
KLHDC7B, SH3RF2, MUC16, MYO5B, KRT19, PIGR, HM13, SLC44A4, PLA2G3, BCL2L1, AGR3, MUC20, SERPINB11, RP3-389A20.5, CTB-95D12.1, PCDHA11, SERPINB5, RP11-312A15.1, ABCA12, GJB5, RSPO4, PCDHAC1, PROM1, CTD-2571E19.3, CLDN10,
ST6GALNAC1, VTCN1, PCDHAC2, TRIM29, AOC1, HDAC1P2, GCNT1P3, PAK6, MUC1, LRP2, LYPD3, CYP2S1, ABCA13, STARD3, RP11-306K13.1, LAMB3, RP11-48O20.5, GPR20, KRT23, RP11-424M22.1, EPS8L1, GGT6, PCDHB8, NLRP2, RAPGEFL1,
REM1, CTAGE3P, CDH12, RP5-926E3.1, CRHR1, RCC2P6, DLX3, HDAC1P1, OR11L1, A2ML1, RP11-507K12.1, MSLN, PGLYRP4, ADGRF1, PRSS22, AC135999.2, SULT2B1, CP, PLS1, PIK3R3, PRR15, SALL4P7, STK35, RARRES1, MCIDAS,
NCCRP1, SIX1, AC069513.1, ARHGAP32, FAT2, FGFBP1, RP11-129G17.2, KLF5, XDH, RP11-303G3.9, LDLRAD1, CALB1, WNT7B, ACKR2, B3GNT3, CMYA5, NHS, MISP, FAM3B, ATP6V0A4, KCTD14, SLCO1B7, MALL, SH2D4A, FTH1P16,
MTCO1P12, PROM2, FUT3, FGFR2, PCDHGC4, PTPRU, SGPP2, PCDH20, IFI27, ELF3, YBX1P7, HMGB1P23, KLK5, C6orf132, KRT8P9, L1CAM, APOL2, KRT12, ATP7B, SIX4, GAPDHP49, SLC25A47P1, ALDH3B2, NXPH4, RP11-539E17.3,
AGR2, ST14, KLK8, RSPH1, NATP, CLIC6, AC005033.6, SLC5A1, MED6P1, TMEM97P2, SLC34A2, CHST6, LHFPL7, CFTR, FTH1, PPL, AC021876.4, ZNF280A, EPCAM, SLC9A2, BPIFB1, NPTXR, SEMA4B, ATP6V1B1, SPINT1,
CMAHP, ZNF750, RP11-719K4.3, RP11-757F18.3, ERMP1, INAVA, EPHB3, RP11-343B22.2, PUM1, RP11-428P16.2, AC013410.2, RP11-81M19.3, TRIM2, CLINT1, RP11-63A23.2, GNAS, PCDHB6, RPS24P14, SLITRK6, C19orf33, CTB-56J15.1, RP11-431K24.2, RP11-639F1.2, PRAME, KCNS1,
FER1L6, KRT18, CTD-2266L18.1, RP11-71H17.1, HS6ST2, CDC50B, KRT80, BNIP3P23, SLC28A3, STRA6, RP11-530N7.2, RAI1, PLCE1, C1QL2, MTCO2P12, CRYGC, SALL4, PAX8, DTX4, RP4-612C19.2, TFAP2C, KIF13B, C1orf226, MYH14, RP13-619I2.2,
PIGT, GAL3ST2, LRRN1, DUOXA1, HOXB5, TMPRSS13, RP11-293G6__B.8, CSTB, C6orf118, GRHL3, RPN1, RHPN2, AC006960.5, LINC03040, NHSL3, MAL2, SUSD4, SCGB2A1, PERP, LDLR, RHBDL2, SERTAD4, COL11A2, HOXB6, ARHGAP8,
MARK2P12, CES3, SYT7, SLC52A3, CLDN3, RP5-890O15.3, NCEH1, TMC4, PORCN, HID1, WARS1P1, CTD-2114J12.1, SUSD2, HYOU1, HNF4G, VGLL1, TDRD9, CCNO, RAD17P1, CELSR1, PIGCP2, PRDM6, ELOCP21, VN1R92P, LEMD1
